Gene list: BIOCARTA_IL17_PATHWAY
Species: Homo sapiens
Database: MSigDB 2026.2.Hs, BioCarta pathways
Description: IL 17 Signaling Pathway. Inflammation is a complex response involving many different cells and signaling molecules, including the secretion of the cytokine IL-17 by activated T cells. IL-17 secretion is restricted to specific subsets of T cells but the receptor for IL-17 is widely expressed throughout the body, including fibroblasts and epithelial cells. Inflammatory responses involving IL-17 probably contribute to arthritis, asthma, skin immune reactions and autoimmune disorders. Fibroblasts and other cells stimulated by IL-17 are induced themselves to secrete inflammatory and hematopoietic cytokines, including IL-6, IL-8, G-CSF and Stem Cell Factor (SCF). These cytokines in turn provoke a range of activities, including the stimulation of neutrophil proliferation and differentiation.

Members (15):
- KITLG (KIT ligand)
- IL17A (interleukin 17A)
- CD4 (CD4 molecule)
- IL6 (interleukin 6)
- CD58 (CD58 molecule)
- CD2 (CD2 molecule)
- CD247 (CD247 molecule)
- CD3D (CD3 delta subunit of T-cell receptor complex)
- CD3G (CD3 gamma subunit of T-cell receptor complex)
- CD3E (CD3 epsilon subunit of T-cell receptor complex)
- CD34 (CD34 molecule)
- CD8A (CD8 subunit alpha)
- CXCL8 (C-X-C motif chemokine ligand 8)
- CSF3 (colony stimulating factor 3)
- IL3 (interleukin 3)
